Organism: Homo sapiens
Source: Enrichr library PFOCR Pathways 2023
Set type: genes read from a pathway figure of a published paper
Resource: https://pfocr.wikipathways.org/

Genes (9):
- IRF3 (interferon regulatory factor 3)
- IRF7 (interferon regulatory factor 7)
- NLRP3 (NLR family pyrin domain containing 3)
- NOD2 (nucleotide binding oligomerization domain containing 2)
- TLR10 (toll like receptor 10)
- TLR3 (toll like receptor 3)
- TLR4 (toll like receptor 4)
- TLR7 (toll like receptor 7)
- TLR8 (toll like receptor 8)

Gene set: PMC5795461 F1
Study: PMC5795461
